GO term: bounding membrane of organelle
Species: Mus musculus
Database: Gene Ontology annotations
Description: The lipid bilayer that forms the outer-most layer of an organelle.
Identifier: GO:0098588
Parent terms: is a organelle membrane
Child terms with annotated genes: Golgi membrane (615); vacuolar membrane (416); endosome membrane (538); transport vesicle membrane (261); Golgi-associated vesicle membrane (50); coated vesicle membrane (129); endocytic vesicle membrane (106); secretory granule membrane (125); rough endoplasmic reticulum membrane (29); smooth endoplasmic reticulum membrane (8); platelet dense tubular network membrane (2); microbody membrane (59); organelle outer membrane (253); sarcoplasmic reticulum membrane (41); cis-Golgi network membrane (25); endoplasmic reticulum-Golgi intermediate compartment membrane (59); ciliary membrane (92); pigment granule membrane (23); spine apparatus membrane (2); endosomal intralumenal vesicle membrane (1); omegasome membrane (4)
Aspect: cellular component
Further genes annotated only to more specific terms: 1985
Evidence codes: IDA direct assay; IEA electronic annotation

Genes annotated directly (1):
- Slc2a13 (solute carrier family 2 (facilitated glucose transporter), member 13): located in, IDA (part of brain) PMID:14749729

Genes annotated directly: located in, IEA (19):
- Atp6ap2 (ATPase, H+ transporting, lysosomal accessory protein 2)
- Ntrk3 (neurotrophic tyrosine kinase, receptor, type 3)
- Pigr (polymeric immunoglobulin receptor)
- Gosr2 (golgi SNAP receptor complex member 2)
- Tyrp1 (tyrosinase-related protein 1)
- Prkn (parkin RBR E3 ubiquitin protein ligase)
- Atp6ap1l (ATPase, H+ transporting, lysosomal accessory protein 1-like)
- Lamtor3 (late endosomal/lysosomal adaptor, MAPK and MTOR activator 3)
- Rab24 (RAB24, member RAS oncogene family)
- Appl2 (adaptor protein, phosphotyrosine interaction, PH domain and leucine zipper containing 2)
- Vps16 (VSP16 CORVET/HOPS core subunit)
- Atp8a1 (ATPase phospholipid transporting 8A1)
- Sec22b (SEC22 homolog B, vesicle trafficking protein)
- Rab44 (RAB44, member RAS oncogene family)
- Vti1a (vesicle transport through interaction with t-SNAREs 1A)
- Atp6ap1 (ATPase, H+ transporting, lysosomal accessory protein 1)
- Ntrk2 (neurotrophic tyrosine kinase, receptor, type 2)
- Vamp4 (vesicle-associated membrane protein 4)
- Rap2b (RAP2B, member of RAS oncogene family)
